Organism: Homo sapiens
Source: DSigDB
Evidence: PubChem bioassay activity

Targets (3):
- EHMT2 (euchromatic histone lysine methyltransferase 2): Potency 35.4813 uM
- KCNH2 (potassium voltage-gated channel subfamily H member 2): Potency 3.1623 uM
- GLS (glutaminase): Potency 14.1254 uM

Compound: Naloxone benzoylhydrazone
